microRNA set: GUGGUAG
Species: Homo sapiens
Database: miEAA, miRBase Seed family mature

microRNAs (1):
hsa-miR-4536-5p
